Gene list: cysteine biosynthetic process (GO:0019344)
Species: Caenorhabditis elegans
Database: WormEnrichr library GO Biological Process AutoRIF
Set type: genes linked to the term through PubMed papers that mention both

Genes (57):
- oxi-1 (Ubiquitin-protein ligase E3B)
- pgrn-1 (Granulins domain-containing protein)
- kin-10 (Casein kinase II subunit beta)
- noca-1 (Non-centrosomal microtubule array protein 1)
- scl-1 (SCP domain-containing protein)
- elt-2 (Transcription factor elt-2)
- egl-1 (Programmed cell death activator egl-1)
- pmk-1 (Mitogen-activated protein kinase pmk-1)
- dhrs-4 (Dehydrogenase/reductase SDR family member 4)
- gcs-1 (Glutamate--cysteine ligase)
- mtl-1 (Metallothionein-1)
- vap-1 (SCP domain-containing protein)
- sod-3 (Superoxide dismutase)
- pdk-1 (3-phosphoinositide-dependent protein kinase 1)
- daf-2 (Insulin-like receptor subunit beta;Protein kinase domain-containing protein;receptor protein-tyrosine kinase)
- cpl-1 (Cathepsin L-like)
- acc-2 (Acetylcholine-gated chloride channel subunit acc-2)
- skn-1 (BZIP domain-containing protein;Protein skinhead-1)
- tax-2 (Cyclic nucleotide-binding domain-containing protein)
- ccz-1 (Vacuolar fusion protein CCZ1 homolog)
- odr-8 (Ufm1-specific protease)
- ced-4 (Cell death protein 4)
- scl-8 (SCP domain-containing protein)
- lgc-35 (Gamma-aminobutyric acid receptor subunit beta)
- scl-5 (SCP domain-containing protein)
- pld-1 (Phospholipase)
- cep-1 (Transcription factor cep-1)
- lbp-3 (Cytosolic fatty-acid binding proteins domain-containing protein;Fatty acid-binding protein homolog 3)
- exc-9 (Cysteine-rich protein 1)
- gss-1 (Glutathione synthetase)
- exp-1 (Gamma-aminobutyric acid receptor exp-1)
- age-1 (Phosphatidylinositol 3-kinase age-1)
- pdhk-2 (putative)
- gst-24 (glutathione transferase)
- npp-14 (Nuclear pore complex protein 14)
- hif-1 (Hypoxia-inducible factor 1;PAS domain-containing protein)
- atf-7 (Transcription factor atf-7)
- pnp-1 (Purine nucleoside phosphorylase)
- hsp-16.2 (Heat shock protein hsp-16.2;SHSP domain-containing protein)
- eat-2 (Neuronal acetylcholine receptor subunit eat-2)
- lon-1 (Protein lon-1;SCP domain-containing protein)
- clk-1 (NADPH-dependent 3-demethoxyubiquinone 3-hydroxylase, mitochondrial)
- cbs-2 (Putative cystathionine beta-synthase cbs-2)
- ced-3 (Cell death protein 3 subunit p17)
- scl-11 (SCP domain-containing protein)
- acc-1 (Acetylcholine-gated chloride channel subunit acc-1;Ligand-gated ion channel 50)
- txl-1 (Thioredoxin-like protein)
- vap-2 (SCP domain-containing protein)
- daf-16 (Forkhead box protein O)
- lite-1 (High-energy light unresponsive protein 1)
- akt-1 (Serine/threonine-protein kinase akt-1)
- smo-1 (Small ubiquitin-related modifier)
- ctl-3 (Catalase)
- pcca-1 (Propionyl-CoA carboxylase alpha chain, mitochondrial)
- ptrn-1 (Patronin (microtubule-binding protein) homolog)
- asm-3 (Putative sphingomyelin phosphodiesterase asm-3;Sphingomyelin phosphodiesterase)
- pccb-1 (Propionyl-CoA carboxylase beta chain, mitochondrial)
